Organism: Gallus gallus
Source: Gene Ontology annotations
Aspect: molecular function
Evidence codes: IBA biological aspect of ancestor; IEA electronic annotation

Genes annotated directly (1):
- PGD: enables, IEA; IBA

GO term: phosphogluconate dehydrogenase (decarboxylating) activity
Catalysis of the reaction: 6-phospho-D-gluconate + NADP+ = D-ribulose 5-phosphate + CO2 + NADPH + H+.
Identifier: GO:0004616
Parent terms: is a oxidoreductase activity, acting on the CH-OH group of donors, NAD or NADP as acceptor
